Organism: Drosophila melanogaster
Source: Gene Ontology annotations
Aspect: biological process
Evidence codes: IGI genetic interaction; IMP mutant phenotype

Genes annotated directly (4):
- InR (Insulin-like receptor): involved in, IGI with EcR PMID:16730347
- EcR (Ecdysone receptor): involved in, IGI with InR PMID:16730347
- Bx (Beadex): involved in, IMP PMID:15550987
- Tao (Tao): involved in, IMP PMID:21248138

Further genes annotated to more specific terms (9):
Clk cyc dco Galphas iav moody per Pka-R2 Tdc2

GO term: response to cocaine
Any process that results in a change in state or activity of a cell or an organism (in terms of movement, secretion, enzyme production, gene expression, etc.) as a result of a cocaine stimulus. Cocaine is a crystalline alkaloid obtained from the leaves of the coca plant.
Identifier: GO:0042220
Parent terms: is a response to alkaloid; is a response to oxygen-containing compound
Child terms with annotated genes: behavioral response to cocaine (9)
